Organism: Homo sapiens
Source: Harmonizome dataset GO Cellular Component Annotations 2025
Set type: cellular component
Association: gene-cellular component associations from curated gene annotations
Measurement: association by literature curation

Genes (202):
ABCA1 ACE2 AMN AMOT ANG ANXA11 AP2A1 AP2A2 AP2B1 AP2M1 AP2S1 APOA1 APOB APOE ARF6 ARRB1 ARRB2 AVPR1A AVPR2 C1D CACNG2 CACNG3 CACNG4 CACNG8 CALR
CAMK2A CAMK2B CAMK2D CAMK2G CAV1 CD163 CD207 CD36 CD74 CD9 CEMIP CLCN3 CLTA CLTB CLTC CLTCL1 COLEC12 CORO1A CSF3 CSF3R CTLA4 CTSL CTSS CTTN CUBN
DAB2IP DLC1 DNM1 DNM2 DPP4 DVL2 DYNC1LI1 DYSF ECPAS EHD1 EHD2 EHD3 EHD4 ENTPD7 FLOT2 FMNL1 GAPVD1 GOLIM4 GPR161 GRIA1 GRIA2 GRIA3 GRIA4 HBA1 HBB
HBEGF HCLS1 HEATR5A HEATR5B HLA-DPA1 HLA-DQA1 HLA-DQA2 HLA-DQB2 HLA-DRA HLA-DRB1 HLA-DRB3 HLA-DRB4 HLA-DRB5 HPX HSP90AA1 HSP90B1 HSPH1 HYAL2 HYOU1 IGF2R INPP5F ITGAV ITGB5 LLGL1 LMBRD1
LPAR1 LPAR2 LYN MARCO MDM2 MPEG1 MSR1 MTOR MTSS1 MYO1E MYO6 NANOS3 NLGN3 NOD2 NOSTRIN NRXN1 PDIA3 PICALM PICK1 PLD4 PLEKHG5 PRKCSH PTCH1 RAB11A RAB11FIP3
RAB11FIP4 RAB11FIP5 RAB13 RAB14 RAB17 RAB20 RAB22A RAB23 RAB24 RAB31 RAB32 RAB34 RAB35 RAB38 RAB39A RAB43 RAB5A RAB5B RAB5C RAB7A RAB7B RAB8A RAB8B RAB9A RAB9B
RABEP1 RABGEF1 RALA RAPGEF2 RAPGEF6 RIN1 RIN2 RIN3 RINL RPS27A SAA2 SCARB1 SCARB2 SCARF1 SCGB3A2 SCIMP SFTPA1 SFTPA2 SFTPB SFTPC SFTPD SH3KBP1 SMOX SPARC SPHK1
SRGAP2 STAB1 STAB2 STAM2 STX12 STX7 SYT12 TF TIRAP UBA52 UBB UBC VAMP7 VPS11 VPS9D1 WASL WLS WNT1 WNT3 WNT3A WNT4 WNT5A WNT5B WNT6 WNT7A
WNT7B ZDHHC5

Gene list: endocytic vesicle
A membrane-bounded intracellular vesicle formed by invagination of the plasma membrane around an extracellular substance. Endocytic vesicles fuse with early endosomes to deliver the cargo for further sorting. (Gene Ontology, GO_0030139)
Link: http://amigo.geneontology.org/amigo/term/GO:0030139
